Organism: Homo sapiens
Source: ChEA3 tissue library, other lower GI
Content: genes co-expressed with the factor in samples of this tissue

Co-expressed genes (300):
HIBADH, HNRNPH2, AHCYL2, ALDH9A1, TRBV9, CYP2C8, SRSF5, ATPAF1, ZNF664, IGLV1-50, NUDT4B, NUDT4P2, PON1, MMUT, IARS2, CPOX, IGHV3-20, DLD, G3BP2, IGHV3-63, PPP2CB, AMPD1, RAP1A, IGHV4-28, IGLV1-41,
UBP1, RAB1A, C8A, UBE2A, IGLJ3, IGLV2-5, IGLV2-18, IGKV3D-20, HTATSF1, YWHAH, ARF6, HNRNPK, PPP3R1, ETV3, UBQLN1, IGKV3-7, MAT2A, FOXI2, IGHV3-47, PLG, NSUN2, UGP2, PGLYRP2, BAAT, PHF10,
EGLN1, IGHJ3, PAIP1, CD3E, GRSF1, RP11-293I14.2, ENOPH1, CREBZF, HIGD1A, NAT8, TRAV23DV6, AQP10, PPTC7, IGHV4-55, IGLJ2, IGHV4-61, RP11-790I12.6, HNRNPH3, RAB14, CYP2E1, SLC25A47, IGLV1-44, HAO1, CDKN1B, MARCHF5,
TMEM72, UGT1A4, IGLV3-25, IGLV2-8, RP11-468N14.3, IGLV1-47, IGHV1-12, IGLV4-69, IGHV1-18, IGLV7-43, SYPL1, RP13-644M16.5, SRP9, HNRNPD, IGHV3-62, YWHAG, AHSA2P, KNG1, UGT2B11, IGHV3-30, CLCNKA, IGKV2-28, SLC22A12, SRSF1, C3P1,
C9, CREG1, ACAD11, IGKV3-11, IGKV6-21, IGHV3-66, UGT1A3, UBL3, IGHJ2, MROH2A, AC114812.10, UGT1A2P, SLC17A3, SERPINA11, IGHV3-41, EIF2A, SLC12A1, IGHV5-51, IGHV3-33, CMAS, MKRN1, IGHV3-74, SLC22A8, PRELID3B, AC136616.2,
SLC22A6, ERLIN1, IGLV1-40, UGT1A7, IGLV8-61, UBE2J1, RAB6A, APCS, IGLV5-37, MSL1, SLC22A7, IGHV3-38, HCG4P11, RP11-168A11.4, TMEM174, AC006116.22, LYSET, CASP3, IGHV3-79, RP11-618I10.4, APP, IGKV6D-21, IGHJ6, UGT2B29P, AC141272.1,
RAB10, MAPRE1, HSD17B4, RP4-608O15.3, SRSF6, SNX3, ATP6V1G3, IGLV3-21, UGT2B28, SCARB2, TFB2M, KCTD3, IGLC1, CNBP, CUL4A, IGHV4-34, SDHD, AC114812.9, SRSF9, STRAP, UGT2B15, ADH4, IGKV3-20, IGKV1-9, IGKV1-6,
CNOT8, DLAT, IGKV2D-40, IGLV2-11, PDCD6IP, SMIM15, BCL2L2, ADH1C, TMEM255A, UBA5, EWSR1, CD46, TWF1, RP1-223H12.5, LGALSL, NDFIP1, FOXI1, TEKT5, IGHV3-72, EIF5, AC022153.1, KDM1B, UBR7, TAF15, PITPNB,
LSM14B, SERP1, SARAF, TARDBP, CTSZ, F9, IGHV3-48, UGT1A6, IGHV3-22, DLST, SPRY2, KCNJ1, CLCNKB, CRP, IGHV3-23, SLC22A10, ITIH3, UGT1A5, HPX, DAO, SEPTIN8, IGLV3-27, IGHV3-71, UGT2B7, UMOD,
RBBP7, RABGGTB, CLDN12, AQP2, CDC50B, UGT2A3, UGT1A10, ASGR2, TSC22D1, ZMYND11, RP11-1166P10.8, MRPL39, CYP2A6, HSPE1-MOB4, HNRNPA2B1, PNRC2, GOLPH3, CGGBP1, RP11-326A19.5, IGLV1-51, FAM168B, IGHV1OR15-2, DENND1C, HNRNPUL2, MS4A12,
IGHA1, PABIR2, CCDC47, LANCL1, UBA3, SUCLA2, IGKV1-27, PPP3CB, IGLC3, APOA5, BECN1, YWHAZ, SLC71A2, AZIN1, ANP32B, IGKV1D-8, RP11-468N14.5, IGHV3-16, GPC4, RP11-812E19.14, HNRNPA3, CHMP4B, CMPK1, CREBL2, ACTR2,
RAD23B, GFI1, AMBP, ZDHHC6, IGKV1-33, MSTN, TOMM70, MFSD1, FUBP3, ZC3H7A, AFG3L2, IGLV4-60, APOC4-APOC2, YPEL5, UGT2B27P, SLC35B3, IGHV3-21, DUTP6, HMGN4, CYP2S1, DDX3X, PPP2CA, SAP30L, RNF11, CD2

Transcription factor: ESRRB (estrogen related receptor beta)
